Organism: Homo sapiens
Source: Enrichr library Orphanet Augmented 2021
Set type: genes associated with a disease
Resource: http://www.orphadata.org/

Genes (101):
- ABCA8 (ATP binding cassette subfamily A member 8)
- ABI3BP (ABI family member 3 binding protein)
- ACTA2 (actin alpha 2, smooth muscle)
- ADAM33 (ADAM metallopeptidase domain 33)
- ADAMTS2 (ADAM metallopeptidase with thrombospondin type 1 motif 2)
- ADGRL4 (adhesion G protein-coupled receptor L4)
- AEBP1 (AE binding protein 1)
- ANGPTL1 (angiopoietin like 1)
- ANGPTL2 (angiopoietin like 2)
- AQP1 (aquaporin 1 (Colton blood group))
- ASPN (asporin)
- BGN (biglycan)
- BOC (BOC cell adhesion associated, oncogene regulated)
- C1QTNF5 (C1q and TNF related 5)
- C1R (complement C1r)
- C1S (complement C1s)
- CACNA1C (calcium voltage-gated channel subunit alpha1 C)
- CCDC80 (coiled-coil domain containing 80)
- CCN4 (cellular communication network factor 4)
- CD248 (CD248 molecule)
- CDH11 (cadherin 11)
- CLEC14A (C-type lectin domain containing 14A)
- COL14A1 (collagen type XIV alpha 1 chain)
- COL15A1 (collagen type XV alpha 1 chain)
- COL16A1 (collagen type XVI alpha 1 chain)
- COL1A1 (collagen type I alpha 1 chain)
- COL1A2 (collagen type I alpha 2 chain)
- COL3A1 (collagen type III alpha 1 chain)
- COL6A3 (collagen type VI alpha 3 chain)
- COX7A1 (cytochrome c oxidase subunit 7A1)
- CPXM2 (carboxypeptidase X, M14 family member 2)
- CRYAB (crystallin alpha B)
- CXCL12 (C-X-C motif chemokine ligand 12)
- DCN (decorin)
- DDR2 (discoidin domain receptor tyrosine kinase 2)
- DPT (dermatopontin)
- ECM2 (extracellular matrix protein 2)
- EFEMP2 (EGF-like fibulin extracellular matrix protein 2)
- EFS (embryonal Fyn-associated substrate)
- ELN (elastin)
- FBLN2 (fibulin 2)
- FBN1 (fibrillin 1)
- FGF7 (fibroblast growth factor 7)
- FIBIN (fin bud initiation factor homolog)
- FMOD (fibromodulin)
- FNDC1 (fibronectin type III domain containing 1)
- GALNT15 (polypeptide N-acetylgalactosaminyltransferase 15)
- HSPB2 (heat shock protein family B (small) member 2)
- HSPB6 (heat shock protein family B (small) member 6)
- IGFBP5 (insulin like growth factor binding protein 5)
- ISLR (immunoglobulin superfamily containing leucine rich repeat)
- ITGA11 (integrin subunit alpha 11)
- ITIH5 (inter-alpha-trypsin inhibitor heavy chain 5)
- JAM2 (junctional adhesion molecule 2)
- KIAA1755 (KIAA1755)
- LAMA2 (laminin subunit alpha 2)
- LAMA4 (laminin subunit alpha 4)
- LDB2 (LIM domain binding 2)
- LMOD1 (leiomodin 1)
- LUM (lumican)
- MASP1 (MBL associated serine protease 1)
- MEDAG (mesenteric estrogen dependent adipogenesis)
- MEOX2 (mesenchyme homeobox 2)
- MFAP4 (microfibril associated protein 4)
- MRGPRF (MAS related GPR family member F)
- MXRA5 (matrix remodeling associated 5)
- MYLK (myosin light chain kinase)
- NFASC (neurofascin)
- OGN (osteoglycin)
- OLFML1 (olfactomedin like 1)
- OMD (osteomodulin)
- PAMR1 (peptidase domain containing associated with muscle regeneration 1)
- PCDH18 (protocadherin 18)
- PDGFRA (platelet derived growth factor receptor alpha)
- PDGFRB (platelet derived growth factor receptor beta)
- PODN (podocan)
- POSTN (periostin)
- PRELP (proline and arginine rich end leucine rich repeat protein)
- PRRX1 (paired related homeobox 1)
- PTGIS (prostaglandin I2 synthase)
- RASL12 (RAS like family 12)
- RBMS3 (RNA binding motif single stranded interacting protein 3)
- RHOJ (ras homolog family member J)
- RUNX1T1 (RUNX1 partner transcriptional co-repressor 1)
- SEMA5A (semaphorin 5A)
- SFRP4 (secreted frizzled related protein 4)
- SGCD (sarcoglycan delta)
- SGIP1 (SH3GL interacting endocytic adaptor 1)
- SLIT3 (slit guidance ligand 3)
- SOD3 (superoxide dismutase 3)
- SPARCL1 (SPARC like 1)
- SSC5D (scavenger receptor cysteine rich family member with 5 domains)
- SULF1 (sulfatase 1)
- SVEP1 (sushi, von Willebrand factor type A, EGF and pentraxin domain containing 1)
- SYNPO2 (synaptopodin 2)
- TEK (TEK receptor tyrosine kinase)
- THBS2 (thrombospondin 2)
- THY1 (Thy-1 cell surface antigen)
- TMEM119 (transmembrane protein 119)
- TNS1 (tensin 1)
- VSTM4 (V-set and transmembrane domain containing 4)

Set: Supravalvular aortic stenosis ORPHA:3193
